Organism: Rattus norvegicus
Source: Rat Genome Database disease ontology annotations
Further genes annotated only to more specific terms: 1839
Evidence codes: ISS sequence or structural similarity

Genes annotated directly (1):
- Agtrap (angiotensin II receptor-associated protein): ISS from MouseDO

Disease: acquired metabolic disease
A disease of metabolism that has material basis in enzyme deficiency or accumulation of enzymes or toxins which interfere with normal function due to an endocrine organ disease, organ malfunction, inadequate intake, dietary deficiency, or malabsorption.
Identifier: DOID:0060158
Parent terms: is a disease of metabolism
Child terms with annotated genes: mineral metabolism disease (335); metabolic acidosis (115); hyperprolactinemia (16); hyperuricemia (37); nutrition disease (1006); Reperfusion Injury (830); carotenemia (1)
